Organism: Rattus norvegicus
Source: Rat Genome Database disease ontology annotations
Evidence codes: IDA direct assay; IEP expression pattern; IMP mutant phenotype; ISO sequence orthology

Genes annotated directly (102):
- Cd40 (CD40 molecule): disease progression, ISO PMID:15221125 | treatment, IMP PMID:21472009; ISO PMID:14698004
- Chrna3 (cholinergic receptor nicotinic alpha 3 subunit): IEP PMID:25121092
- Rapgef3 (Rap guanine nucleotide exchange factor 3): treatment, IDA PMID:18178058
- Kdr (kinase insert domain receptor): ISO PMID:22997228
- Il1b (interleukin 1 beta): ISO PMID:22663993 | severity, ISO PMID:8094579
- Tlr2 (toll-like receptor 2): IEP PMID:20628182; ISO PMID:20038715; ISO PMID:20090572; 2 more
- Il2 (interleukin 2): ISO PMID:18089405; ISO PMID:22564629 | treatment, IMP PMID:3291556
- Csf1 (colony stimulating factor 1): IEP PMID:11981428; ISO PMID:19196448
- Tbxa2r (thromboxane A2 receptor): IMP PMID:7964472
- Ccr5 (C-C motif chemokine receptor 5): IEP PMID:23498802; ISO PMID:11012889 | treatment, IEP PMID:23446583
- Gstt1 (glutathione S-transferase theta 1): ISO PMID:20348973
- RT1-CE13 (RT1 class I, locus CE13): treatment, ISO PMID:9233694
- Kit (KIT proto-oncogene receptor tyrosine kinase): IEP PMID:9862859
- Bax (BCL2 associated X, apoptosis regulator): treatment, IEP PMID:31828147
- Muc4 (mucin 4, cell surface associated): IEP PMID:12717211
- Casp3 (caspase 3): treatment, IEP PMID:31828147
- Spi1 (Spi-1 proto-oncogene): treatment, IMP PMID:24282365
- Sell (selectin L): ISO PMID:11095659
- Entpd1 (ectonucleoside triphosphate diphosphohydrolase 1): ISO PMID:10656876
- Il5 (interleukin 5): treatment, IDA PMID:11267027
- Il18 (interleukin 18): IMP PMID:21962809
- Traf2 (Tnf receptor-associated factor 2): treatment, IEP PMID:31828147
- Ifng (interferon gamma): ISO PMID:22564629
- Apoa1 (apolipoprotein A1): ISO PMID:21730889
- Prrc2a (proline-rich coiled-coil 2A): susceptibility, ISO PMID:25111513
- Stat4 (signal transducer and activator of transcription 4): ISO PMID:21237270
- Pdcd1 (programmed cell death 1): ISO PMID:17198268; ISO PMID:17489865 | severity, ISO PMID:21518556
- Cd40lg (CD40 ligand): ISO PMID:10949194; ISO PMID:22948742 | treatment, IMP PMID:15016184; ISO PMID:15808676
- Nr3c1 (nuclear receptor subfamily 3, group C, member 1): ISO PMID:10959477
- Relb (RELB proto-oncogene, NF-kB subunit): treatment, IMP PMID:23196258
- Cd4 (Cd4 molecule): treatment, IMP PMID:1704648; ISO PMID:11081762
- Havcr1 (hepatitis A virus cellular receptor 1): ISO PMID:23435265
- Fcgr2a (Fc gamma receptor 2A): treatment, ISO PMID:10762218
- Il2rb (interleukin 2 receptor subunit beta): ameliorates, ISO PMID:9293878
- Bad (BCL2-associated agonist of cell death): treatment, IEP PMID:31828147
- Raet1ll1 (retinoic acid early transcript 1L like 1): IEP PMID:20306467
- Tpo (thyroid peroxidase): ISO PMID:19506389
- Col3a1 (collagen type III alpha 1 chain): ISO PMID:20150539
- Ern1 (endoplasmic reticulum to nucleus signaling 1): treatment, IEP PMID:31828147
- Hspd1 (heat shock protein family D (Hsp60) member 1): IEP PMID:23953577
- Nos3 (nitric oxide synthase 3): treatment, IEP PMID:29218089
- Tlr9 (toll-like receptor 9): susceptibility, ISO PMID:22251233
- Lgals9 (galectin 9): ameliorates, IDA PMID:25218666
- Tnf (tumor necrosis factor): IEP PMID:2038191; IMP PMID:2038191; ISO PMID:8094579 | treatment, IMP PMID:2338821
- Il17a (interleukin 17A): IEP PMID:21043049; ISO PMID:20651239 | treatment, IMP PMID:23429965
- Arrb2 (arrestin, beta 2): IEP PMID:21193245
- Slc5a7 (solute carrier family 5 member 7): IEP PMID:19201987
- Nfkbia (NFKB inhibitor alpha): treatment, IEP PMID:31828147; ISO PMID:19399405
- Pdgfd (platelet derived growth factor D): IEP PMID:19213942
- Cxcr2 (C-X-C motif chemokine receptor 2): IEP PMID:22882432; IMP PMID:15840022
- Foxp3 (forkhead box P3): ISO PMID:17414718; ISO PMID:21199671 | treatment, ISO PMID:28457422
- RT1-Bb (RT1 class II, locus Bb): IDA PMID:1547813
- Bag6 (BAG cochaperone 6): susceptibility, ISO PMID:25111513
- Nppa (natriuretic peptide A): treatment, ISO PMID:23826817
- Havcr2 (hepatitis A virus cellular receptor 2): IEP PMID:24508263; ISO PMID:22172823
- Myc (MYC proto-oncogene, bHLH transcription factor): IMP PMID:22149555
- Pdgfrb (platelet derived growth factor receptor beta): IMP PMID:10458478
- Cxcl10 (C-X-C motif chemokine ligand 10): severity, ISO PMID:28245475
- Acvr2b (activin A receptor type 2B): treatment, ISO PMID:27732750
- Xdh (xanthine dehydrogenase): treatment, IMP PMID:24768926
- Il1rn (interleukin 1 receptor antagonist): treatment, ISO PMID:9175817
- Csf1r (colony stimulating factor 1 receptor): IMP PMID:24056626
- Ccl3 (C-C motif chemokine ligand 3): ISO PMID:20688906
- Ccr2 (C-C motif chemokine receptor 2): ISO PMID:14662900
- Rela (RELA proto-oncogene, NF-kB subunit): treatment, IEP PMID:31828147
- Raet1l (retinoic acid early transcript 1L): IEP PMID:20306467
- Ccl2 (C-C motif chemokine ligand 2): ISO PMID:14662900 | susceptibility, ISO PMID:12239249
- Psmb9 (proteasome 20S subunit beta 9): severity, IEP PMID:22834313
- Tbx21 (T-box transcription factor 21): treatment, IEP PMID:25218666
- Ctla4 (cytotoxic T-lymphocyte-associated protein 4): IMP PMID:18074399; ISO PMID:12096784; ISO PMID:14551031; 1 more | susceptibility, ISO PMID:20940051
- Csf3 (colony stimulating factor 3): treatment, ISO PMID:18589159
- Il13 (interleukin 13): IEP PMID:17532783 | treatment, IDA PMID:17331844; ISO PMID:17902182
- Muc2 (mucin 2, oligomeric mucus/gel-forming): IEP PMID:12717211
- Itga4 (integrin subunit alpha 4): treatment, ISO PMID:9721793
- Ezh2 (enhancer of zeste 2 polycomb repressive complex 2 subunit): treatment, IMP PMID:27784285
- Chrnb4 (cholinergic receptor nicotinic beta 4 subunit): IEP PMID:25121092
- Pin1 (peptidylprolyl cis/trans isomerase, NIMA-interacting 1): IMP PMID:17311089
- Ackr1 (atypical chemokine receptor 1 (Duffy blood group)): ISO PMID:11012889
- Lta (lymphotoxin alpha): IEP PMID:8356596 | treatment, IMP PMID:2338821
- Got2 (glutamic-oxaloacetic transaminase 2): treatment, IDA PMID:28596681
- Il7 (interleukin 7): IEP PMID:17532783
- Mmp3 (matrix metallopeptidase 3): ISO PMID:22845765
- Il21 (interleukin 21): ISO PMID:23656167
- Plau (plasminogen activator, urokinase): ISO PMID:14531820
- Col1a2 (collagen type I alpha 2 chain): ISO PMID:20150539
- Arrb1 (arrestin, beta 1): IEP PMID:21193245
- Il15 (interleukin 15): IEP PMID:17532783
- Ikbkb (inhibitor of nuclear factor kappa B kinase subunit beta): IEP PMID:19249479 | treatment, IMP PMID:20500684
- Cxcr1 (C-X-C motif chemokine receptor 1): ISO PMID:21452410
- Plat (plasminogen activator, tissue type): susceptibility, ISO PMID:11423054
- Tnfrsf1b (TNF receptor superfamily member 1B): IEP PMID:19298452
- Bcl2 (BCL2, apoptosis regulator): treatment, IEP PMID:31828147
- Tpmt (thiopurine S-methyltransferase): ISO PMID:24121523
- Tlr4 (toll-like receptor 4): ISO PMID:20038715; ISO PMID:20642685
- Klrk1 (killer cell lectin like receptor K1): IEP PMID:20306467
- Gfer (growth factor, augmenter of liver regeneration): IEP PMID:22819311
- Faslg (Fas ligand): IEP PMID:10357921
- Il18bp (interleukin 18 binding protein): IMP PMID:21962809
- Dhodh (dihydroorotate dehydrogenase): treatment, IMP PMID:8443191
- Cd274 (CD274 molecule): ISO PMID:14662900
- Il10 (interleukin 10): treatment, IDA PMID:23870834; ISO PMID:17275523; ISO PMID:22564629
- Ece1 (endothelin converting enzyme 1): IMP PMID:10401760

Further genes annotated to more specific terms (30):
- Aco1 (aconitase 1)
- Ager (advanced glycosylation end product-specific receptor)
- Alb (albumin)
- C3 (complement C3)
- Ccn2 (cellular communication network factor 2)
- Clu (clusterin)
- Cs (citrate synthase)
- Epas1 (endothelial PAS domain protein 1)
- F3 (coagulation factor III, tissue factor)
- F7 (coagulation factor VII)
- Fto (FTO, alpha-ketoglutarate dependent dioxygenase)
- Gata2 (GATA binding protein 2)
- Glcci1 (glucocorticoid induced 1)
- Gpx3 (glutathione peroxidase 3)
- Hmgb1 (high mobility group box 1)
- Hnrnpk (heterogeneous nuclear ribonucleoprotein K)
- Icam1 (intercellular adhesion molecule 1)
- Kcnn4 (potassium calcium-activated channel subfamily N member 4)
- Mmp7 (matrix metallopeptidase 7)
- Mtor (mechanistic target of rapamycin kinase)
- Npy (neuropeptide Y)
- Pdgfa (platelet derived growth factor subunit A)
- Pdgfb (platelet derived growth factor subunit B)
- Pdgfra (platelet derived growth factor receptor alpha)
- Pf4 (platelet factor 4)
- Pparg (peroxisome proliferator-activated receptor gamma)
- Selp (selectin P)
- Senp1 (SUMO specific peptidase 1)
- Serpine1 (serpin family E member 1)
- Vcam1 (vascular cell adhesion molecule 1)

Disease: Transplant Rejection
A process in which a transplant recipient's immune system attacks the transplanted organ or tissue. The rejection can be hyperacute (occurring within a few minutes), acute (occurring within days to months), or chronic (occurring over many years).
Identifier: DOID:9004283
Parent terms: is a immune system disease
Child terms with annotated genes: Chronic Allograft Dysfunction (29); Corneal Graft Rejection (4); heart transplant rejection (1); Primary Graft Dysfunction (12)
